ES3
Homo sapiens, Harmonizome dataset COSMIC Cell Line Gene CNV Profiles

Set type: cell line
Association: gene-cell line associations by copy number variation of gene across cell lines
Measurement: copy number variation by microarray

Low copy number (6):
MPDZ, LINC00583, TYRP1, LURAP1L, PTPRD, ALG1L2
